Organism: Homo sapiens
Source: ChEA3 tissue library, heart
Content: genes co-expressed with the factor in samples of this tissue

Co-expressed genes (300):
AKAP8L, SLC26A6, REEP6, UBE2L6, CASP9, TPI1, LPCAT4, ZNF692, PGK1, MNMIP1, ACP6, HDAC6, RECQL5, ARHGAP45, AAMP, FAM162A, POLL, HK2, EXTL3, PFKP, IFT27, PDE6B, STX16-NPEPL1, IFT140, WDR6,
ATXN7L2, PPFIA4, CELF5, GPI, PRKRIP1, SREBF2, CLK3, ANKRD16, NELFCD, PRCC, KAT2A, AFMID, RALYL, GGA2, BRAT1, KCNN1, USP11, DDX41, CHCHD6, PTH1R, PREP, RGS14, GTF3C1, PIH1D1, PGAM1,
ARHGEF4, DEAF1, CBFA2T2, ALDOA, MAN1C1, PCSK4, HK1, OSBPL2, SIN3B, KMT5C, POLM, AHCYL2, ZNF775, ABCA7, C19orf67, FBXO44, BNIP3, DPH1, TRPC4AP, MATCAP1, TSPOAP1, PABPN1, CORO7, DHRS13, ENO1,
PDCD7, NFRKB, GTF2IRD1, GRIPAP1, NISCH, INPPL1, POFUT4, CHERP, ATP6V1G2, MADD, PI4KAP2, RAPGEFL1, GALM, GABBR1, ATG4B, DPH7, ZNF74, SPPL2B, FARSA, ENTREP1, GDF1, PPP1R3E, CREB3L4, CERS1, ODAM,
PDK3, PJA1, HID1, MED24, POLDIP3, PHF21A, WDR59, RXRG, TMEM120B, MMS19, RTKN, TLE6, QARS, SUGP1, VPS37D, PRMT1, RBFOX2, ELAC2, EIF4H, UBE2O, TAB1, CNNM3, COL11A2, TMEM94, FNTB,
SIRAL2, ACY1, SUGP2, OTUB1, ZNF696, TRMU, SEC24C, LDB1, SFXN1, FGD1, ACSF2, C20orf96, UNC5CL, SETDB1, GAPDH, SRP68, HPSE2, ABCD4, MAGEF1, DKKL1, ATP1B2, CNOT3, PAN2, DMAP1, ZFP36L1,
GALT, ZNF197, ING4, RBBP7, ENDOV, RTN4RL1, MARK4, EPB41L1, ZNF517, TMEM161A, KCNIP4, ATG16L2, ZSWIM5, CNNM1, SCMH1, PRDM16, BEX2, THYN1, SUPT5H, PTPRA, XAB2, SHD, ANO8, TMEM25, GGT1,
DDX24, RUSF1, STARD3, SLC26A11, NSUN5P1, PNMA3, FBXO7, REM2, RIMS3, NPRL2, RAVER1, PIDD1, STYXL1, MLST8, GIPR, ARL16, LDHA, UBA1, ERBB2, ID2, PPP2R5D, TOP3B, KLHDC3, PPP2R1A, CHST10,
OSBPL9, SPATC1L, TAFA4, GFY, PPOX, MAGED2, CXXC1, GOLGA8A, BBS4, ACHE, CCNB1IP1, CABIN1, KISS1R, ZNF346, ARPC1A, NCKIPSD, PNMA8A, ZNF821, EFTUD2, TTC9C, PRPF6, NTF4, TCEA2, INSIG2, ABHD6,
DPCD, XRCC6, MPI, TMEM121B, INO80E, IST1, BCL2L11, SMS, CFAP96, GAK, MKS1, OGDHL, NAA80, TARS2, GCHFR, OVGP1, MAPRE3, PANK4, VPS16, COL22A1, MAST1, GGA1, SORCS3, MVB12A, CDK8,
MBD1, TRAPPC6A, TNFRSF19, ZNF467, APEH, COL7A1, GPS1, ATP1A1, EMC10, CLCNKA, AKAP17A, ZXDC, PFKL, BRD2, DCST2, CCDC120, NELFA, PDK1, TMEM74B, YJEFN3, CACHD1, GGT7, REEP2, RSL1D1, CUL7,
FANCE, EIF3L, U2AF1L4, BTAF1, PTOV1, LUC7L3, PRXL2B, ANXA6, USH1G, MUM1, IL17D, TUBG2, SNAPC4, CDK9, CMTR1, RAB11FIP3, TM9SF4, AP2A2, GTPBP3, SNX15, SRCIN1, EFNA3, SMTNL2, PAQR6, SRSF5

Transcription factor: ANKZF1 (ankyrin repeat and zinc finger peptidyl tRNA hydrolase 1)
